Disease: Adamantinoma
Species: Homo sapiens
Database: DisGeNET, all sources
UMLS: C1367554
Class: Neoplastic Process

Score below 0.1, mostly text-mined (24):
- EWSR1 (EWS RNA binding protein 1)
- SS18 (SS18 subunit of BAF chromatin remodeling complex)
- EPHB4 (EPH receptor B4)
- FLI1 (Fli-1 proto-oncogene, ETS transcription factor)
- GNAS (GNAS complex locus)
- IL9 (interleukin 9)
- RPSA (ribosomal protein SA)
- MAPK1 (mitogen-activated protein kinase 1)
- PSMD7 (proteasome 26S subunit, non-ATPase 7)
- SSX2 (SSX family member 2)
- SYT1 (synaptotagmin 1)
- MOGS (mannosyl-oligosaccharide glucosidase)
- KMT2D (lysine methyltransferase 2D)
- TNFSF11 (TNF superfamily member 11)
- TP63 (tumor protein p63)
- DLK1 (delta like non-canonical Notch ligand 1)
- ARHGEF2 (Rho/Rac guanine nucleotide exchange factor 2)
- RABEPK (Rab9 effector protein with kelch motifs)
- LANCL1 (LanC like glutathione S-transferase 1)
- EBNA1BP2 (EBNA1 binding protein 2)
- MARCHF10 (membrane associated ring-CH-type finger 10)
- ARMH1 (armadillo like helical domain containing 1)
- SSX2B (SSX family member 2B)
- H3P28 (H3 histone pseudogene 28)
